Organism: Homo sapiens
Source: Harmonizome dataset DGIdb Drug Targets 2026
Set type: drug
Association: protein-drug associations by data aggregation and curation
Measurement: association by data aggregation

Genes (10):
SCN7A, SCN11A, SCN3A, SCN4A, SCN2A, SCN8A, SCN1A, SCN10A, SCN9A, SCN5A

Set: COCAINE HYDROCHLORIDE
Link: https://dgidb.org/results?searchType=drug&searchTerms=COCAINE HYDROCHLORIDE
